Nanoparticle triggered regulated necrosis
Homo sapiens, Harmonizome dataset WikiPathways Pathways 2024

Link: https://www.wikipathways.org/pathways/WP2513.html
Set type: pathway
Association: protein-pathway associations from curated pathways
Measurement: association by literature curation

Genes (12):
- FTL (ferritin light chain)
- TRADD (TNFRSF1A associated via death domain)
- CASP8 (caspase 8)
- TNFRSF1A (TNF receptor superfamily member 1A)
- FADD (Fas associated via death domain)
- TNF (tumor necrosis factor)
- PLA2G4A (phospholipase A2 group IVA)
- RIPK1 (receptor interacting serine/threonine kinase 1)
- PARP1 (poly(ADP-ribose) polymerase 1)
- TICAM1 (TIR domain containing adaptor molecule 1)
- RIPK3 (receptor interacting serine/threonine kinase 3)
- MAPK8 (mitogen-activated protein kinase 8)
